rRNA (guanine-N1-)-methyltransferase activity
Escherichia coli K-12, Gene Ontology annotations

Catalysis of the reaction: S-adenosyl-L-methionine + rRNA = S-adenosyl-L-homocysteine + rRNA containing N1-methylguanine.

Identifier: GO:0008989
Synonyms: ribosomal ribonucleate guanine 1-methyltransferase activity; S-adenosyl-L-methionine:rRNA (guanine-1-N-)-methyltransferase activity
Parent terms: is a N-methyltransferase activity; is a rRNA (guanine) methyltransferase activity
Child terms with annotated genes: 23S rRNA (guanine(745)-N(1))-methyltransferase activity (1)
Aspect: molecular function
Evidence codes: IDA direct assay

Genes annotated directly (1):
- rlmA (23S rRNA m(1)G745 methyltransferase): enables, IDA PMID:11501991
